# hsa-miR-4675

Organism: Homo sapiens
Source: Harmonizome dataset TargetScan Predicted Nonconserved microRNA Targets
Set type: microRNA
Association: target gene-microRNA associations predicted using nonconserved miRNA seed sequences
Measurement: association by computational motif search

Genes (606):
RGSL1, LYPD6, NFRKB, MSANTD3, TBC1D30, KCTD17, ATP2C1, ZNF14, ZBTB11, SMIM12, FAM3B, ECE2, NEMP1, CHRFAM7A, SDR16C5, LRRC32, TWIST2, ADAT3, PHF11, SLC35B4, FABP2, TDRKH, LENG9, CCDC68, STON1,
SPATA8, OTOP2, MAN1C1, TLE1, CABP5, ACOX3, IGFBP4, CDCA4, ZNF573, PPM1M, TCEANC, PCBP3, TLR6, CD99, TANC1, SLC22A15, SPAG8, SLU7, DNAJA2, DNAJA4, SH2D5, PTCD2, KCNJ1, G6PC1, MS4A14,
MAST3, ISX, PLEK, ATP6V1C2, CLPB, ZNF671, ZNF382, CFAP144, ELF5, SLCO3A1, ZNF212, CYB5R2, SLC39A4, FOXN1, PRPF38A, LY6H, HNRNPA0, PPM1J, SYT5, FBXO10, ZNF609, RIPK1, CRTAP, JADE1, EPB41L3,
GCNT2, FXYD6, ATOX1, TCF7, PAX3, TIFAB, NOL9, NEK11, SNAPC4, S100A11, ULK3, TTC1, KANSL2, PIK3IP1, MAB21L1, SLC13A3, COG4, HOXA1, GHDC, TRIM44, NT5DC3, KLK11, PHF12, RP1L1, ZNF737,
SEZ6L, CD177, SLC7A4, TWF2, GPR3, GBX2, FGD3, SPINT1, ISL2, IL19, UAP1L1, HLA-B, TTYH2, HLA-C, CTSA, KCNS2, METTL8, MITF, CARD11, CNTNAP3B, TMEM94, PIN4, CTLA4, TCF4, TRIM9,
MAGI1, TSPAN18, TMPRSS6, DSTN, CARINH, DNAH17, DHCR24, MAN2A2, TELO2, DRC4, PPP1R1B, TIPE2, DIPK1B, COPS8, SCUBE3, GABRR1, ENTPD2, TBXA2R, SIRT6, ZFP2, DDR1, C7, SLX4, NINJ2, EVPLL,
PHLPP1, OXCT1, LEMD2, TIGD6, HCFC2, CHST10, CHRNA7, HOGA1, C19orf25, KRT71, GATD1, LMO2, JPH3, TMPRSS4, INSIG2, PKM, JUN, ZHX3, UCP2, CYCS, RNF187, DOK7, PPP1R16A, MGLL, CCDC137,
PSMB11, MFNG, CANT1, HK2, MAL2, DALRD3, RAF1, ZNF500, KCNIP3, HAGH, CCDC8, PPP3R2, GPRC5A, COPZ1, FNBP1L, ZDHHC8, DUSP7, TRIM52, EMCN, AP5M1, DLX1, ITSN2, JADE3, U2AF2, KRT78,
GINS3, HOXB13, CACTIN, LILRB2, ZNF365, INAFM1, SMIM24, HOXC9, RNF43, LTN1, CASP3, F7, MTCH2, ARID3B, TREML2, SPECC1L, EFNB3, SNX11, SYNGR3, SIGLEC9, QRICH2, PYGB, SCN2A, GRM1, MATR3,
ARID5B, EXOC7, PRMT6, ALPP, MEGF6, SACK1H, WNT7A, CABP7, RCOR2, VWA1, KLHDC8A, KLK2, ERBB2, PTPRE, WEE2, IQGAP1, MUC13, SLC11A1, EREG, NUP43, CXCR3, GNAI1, FAM43B, RAD51B, SCRN3,
POGK, WWOX, DHRS4L2, HOXA4, MUC15, SMARCB1, FEZ1, CYP1A1, SLC16A14, AASS, DNAJA3, GATAD2A, ACOT13, SLC25A18, DLX6, GSC, GTSE1, SMAD5, TMED7-TICAM2, RASGRP3, LRRC4B, CAMKK1, KLHL35, NETO2, SOX8,
ROR2, FNBP1, SOX7, SRY, TAFA1, NOTUM, SYTL4, RBM22, GATAD2B, TICAM2, ARHGEF4, PGM5, LRRC8A, PARP12, MAP4K4, SLC25A25, FBXO45, ASCL2, KIF1A, SETX, SLCO1A2, SBF2, TTC9, FAM163A, ARHGEF18,
F8A1, ICOS, RIMS4, RCSD1, COL8A2, CRIP3, PATL1, ASB14, CC2D1A, PHF8, PLAG1, NSD3, POR, SIGLEC12, MGMT, STX18, CENPBD1P, UBAP2L, CD226, GRK2, FAM199X, ZSCAN2, GPRC5B, FBXL7, CUEDC1,
MGRN1, ERBB3, CSTPP1, ZNFX1, DOK4, IL12B, NAALADL1, A1CF, SPRN, NHP2, ME2, LETMD1, SMAD2, LNX2, PTAR1, PDPN, ATXN7L1, GPT2, ZNF35, SLC25A44, NRL, ADCYAP1, CHMP1B, MINDY3, CNTN2,
DGKQ, SLC26A9, PANX2, SIRPB1, CA1, MMD2, WDR33, AWAT2, CD300A, IL1R1, ADIPOQ, TFE3, PGAM5, HDGFL3, DUSP18, SRSF2, UMODL1, RHOA, FHOD3, ABI3, MYO1D, ZBTB39, MAN1B1, EPN2, ODF2,
ZNF213, GRIN2A, GMNC, CCDC3, SIRAL2, KIR2DS3, PLEKHH1, LRRK1, ENTREP2, FIBIN, AK1, CRIM1, EDA2R, RNF115, SSNA1, ENDOV, LAYN, CPTP, APBA2, GPR68, DPYSL5, SDC3, FCRL1, CHRNG, PCMTD1,
RGS6, TREM1, SETD4, LHX4, WBP1, KATNB1, SLC35F6, TTLL10, ALPK1, PALM, VASH1, KIR3DL1, GSE1, ALDH1L2, GNG2, PDCD7, TMEM50A, C19orf84, USP30, FGF14, GLRX, XK, MEGF8, MBD1, ERCC6,
IER3, ANKEF1, PTPN14, MFAP4, SNAP23, CLN6, PTK2, PEX10, SH3BGRL3, KIR2DL3, MSC, MID2, YJEFN3, TCOF1, GTPBP1, TRIM8, ADAM19, HOXA11, RBBP8NL, SLC9D1, CPSF6, THBS3, CTNND1, SLC12A7, CIMIP5,
XRRA1, TPBGL, ZKSCAN2, LCE3E, SPINT3, MGME1, EXTL1, ARHGAP23, PREX2, COX15, CPED1, KIR2DL1, TMEM218, KIR2DL2, FOLR2, MDGA1, MAGEA4, NPY, TMEM176A, SPINK4, UTRN, CITED4, IL17A, CRISPLD1, FYRD1,
TFR2, TFDP1, PGLYRP4, ANKRD1, DPPA2, ADCY10, RAPGEF3, CD1B, ANTXR1, NFYC, PTPN18, PDZRN3, HSPA12B, MRTFA, SEL1L, ENOSF1, RAB5A, OCIAD1, HR, SPATA2, SPATA18, VSIR, FAM20A, KLK13, ARMH3,
PDZK1IP1, BCDIN3D, CYP3A4, AQP6, MMP19, ZBED10P, ROMO1, ZSCAN25, NCK1, ZNF561-AS1, MCF2L, H1-10, NCS1, DISC1, STK33, SOX3, TNFRSF13C, LCLAT1, CACNA2D4, KLLN, PAX7, SIGMAR1, SBK1, VEZF1, TRANK1,
KIR3DS1, ADAT2, TMPRSS3, GPR83, VPS11, CDK13, CD34, PLS1, BCAM, MMAB, PRDM6, SYT2, SYT15, RPH3A, CNTNAP3, DRC7, NKAIN2, SDAD1, PJA2, DOCK5, RAI14, AHNAK2, GDNF, NDUFA11, PHF19,
MATN2, PGC, ZNF548, TNFRSF8, BAIAP2, HOXC8, PTGIS, SPSB2, HSF5, KIR2DS2, HRH2, RUNDC1, KIR2DS4, RECQL5, KIRREL1, TMBIM1, KIR2DS5, SLC24A3, RUNX1, ZNF594, EIF5, SEPTIN3, HPSE, PRKAR2A, NUGGC,
LDB1, TLX1, ISCU, RAB2B, UCP3, AP1M2, MAPK1, DNMBP, SOX5, SLC13A5, ARL2BP, SUFU, MPZL2, GPATCH8, ING1, GRB7, STAC, SLC34A2, HEPN1, CHD4, MYSM1, NOTCH3, TEP1, HLA-DPA1, HYAL1,
PILRA, DERL3, BEAN1, BMF, ARHGEF7, GIN1

Link: http://www.targetscan.org/cgi-bin/targetscan/vert_70/targetscan.cgi?mirg=hsa-miR-4675
